Compound: 2-Methoxyestradiol
Species: Homo sapiens
Database: DSigDB
Evidence: PubChem bioassay activity

Targets (8):
- APP (amyloid beta precursor protein)
- GFER (growth factor, augmenter of liver regeneration)
- GLP1R (glucagon like peptide 1 receptor): Potency 11.2202 uM
- GLS (glutaminase): Potency 1.5849 uM
- GMNN (geminin DNA replication inhibitor): Potency 3.2643 uM; Potency 4.7611 uM; Potency 6.7252 uM
- JAK2 (Janus kinase 2)
- NFE2L2 (NFE2 like bZIP transcription factor 2): Potency 9.2 uM
- TDP1 (tyrosyl-DNA phosphodiesterase 1): Potency 1.0 uM; Potency 1.122 uM; Potency 1.8356 uM; Potency 4.6109 uM
